# MP:0001015 small superior cervical ganglion

Organism: Mus musculus
Source: Enrichr library MGI Mammalian Phenotype 2017
Set type: genes associated with a phenotype

Genes (9):
Ntrk1, Gfra3, Ret, Erbb3, Ffar3, Artn, Phox2a, Ntf3, Creb1
